Set: hsa-miR-532-3p
Species: Homo sapiens
Database: Harmonizome dataset TargetScan Predicted Nonconserved microRNA Targets
Link: http://www.targetscan.org/cgi-bin/targetscan/vert_70/targetscan.cgi?mirg=hsa-miR-532-3p
Set type: microRNA
Association: target gene-microRNA associations predicted using nonconserved miRNA seed sequences
Measurement: association by computational motif search

Genes (681):
DTX3L, TARS1, METTL14, TMEM81, WDR36, RNF145, SLC7A6OS, HCN3, RIMKLB, LIMK2, DRAXIN, GALNT10, CNOT7, KLHL12, DOCK2, CALB1, VAMP4, ANKRD12, TRIL, CXCL3, LOC554223, CTXN2, GDAP2, C9orf152, LEPR,
TMT1A, CARHSP1, RNF122, BRF2, SYNCRIP, SLC9B2, GRK6, IBA57, PRDM7, ST6GALNAC2, CCDC170, RSU1, MRPL49, MRPS18A, CSGALNACT1, HS3ST5, ZNF605, PRKAR2B, ID4, EXOSC3, TRAPPC4, MTMR12, ZNF229, ARPC3, SAMD12,
ARFIP2, TRIM27, ANKRD33B, MYORG, MAPKAPK3, ALCAM, PABPC4L, PEG10, TRPV3, ZSCAN20, ACKR5, ZKSCAN7, AGO4, HCAR3, CACNG8, R3HDML, CALHM5, HOXD1, SERPINA5, CIMAP2, IL19, RTP1, RAD51, BORA, ATP1A2,
ADAM8, CHKA, HHIPL2, FOXF2, SMAP2, IGFL2, LTN1, HTR7, MIMS2, SPCS2, ZNF680, ACTRT1, PTPRK, DMP1, FAM124A, SUMO1, CDK9, SPTA1, NCR1, CCDC68, ANKRD34A, SLC20A2, TNFSF11, TRAFD1, LMO7,
STAT1, ZGLP1, PDLIM2, THAP3, MRPS25, PNPLA1, SKAP2, KIF13A, PSD, BAK1, FHAD1, TUBGCP4, POLE3, GDF5, PLG, RPRM, HCAR2, TCEA3, STAC2, KLHDC7B, MCM3, MEPCE, TNNC2, BOD1, PRR3,
ANKRD27, RSKR, RNF4, TMEM100, TRIM11, ENSA, SLC35G3, PPP1R1A, SHPK, ZBED8L, RNF139, USP24, RYR3, GREB1, SPTLC1, KCNK16, MTNR1B, GASK1A, DDTL, SETD3, MCM10, PLEKHG2, C12orf43, PID1, CNKSR2,
DPH3, VRTN, ZFYVE21, CHST5, TRIM9, BTG2, PDPR, KIAA1217, GALNT6, CCR5, LHX4, PGM3, MARK2, C22orf46P, BPHL, SPEG, GUCY1A1, CAPRIN1, WNT5B, RRAD, PPM1D, KDF1, SSR3, BEST4, PRMT6,
COX10, DRP2, CD84, SNX30, FANCC, NISCH, CHST15, NYAP1, ZNF276, ARL11, R3HCC1L, GLB1L2, DUSP5, MAFG, ZNF136, GARIN1B, UCP3, MLPH, NEU3, IL15RA, TRIM66, LRFN2, CLDN7, ETNK2, KLHL30,
SUPT3H, TUBGCP3, LRRC27, APOBEC3C, UCK1, DPF2, CNPPD1, NRIP3, FNDC5, KIF1C, CLSPN, GAPT, LDLRAD4, FIBCD1, GIGYF2, KRIT1, ZNF775, PTK6, KCNAB1, AMPD2, SAE1, HNF1B, RTP2, DNMT3A, DAP,
HNRNPH2, KCNE3, SLC27A1, NLRP1, GYPC, C2orf72, CMKLR1, JRK, ERN2, DTWD1, PHF19, ZNF543, SYT2, DCAF6, MYOM3, SLC39A7, ALPK3, BASP1, MAPKAPK2, USP49, ANKRD36B, MIGA2, C19orf38, CHMP2B, WDCP,
ZNF707, CCDC47, GCNT3, S1PR3, MESP2, RNASE11, PRKAB1, CYRIA, RIMS3, SLC17A4, RASSF8, ZNF710, ZNF480, ZNF48, GCHFR, TMEM9B, RCAN1, NUDT16, FABP2, NABP1, MIA2, SH3PXD2A, CDKN2B, TRAF2, USP5,
C10orf95, ASRGL1, MAP3K14, DTYMK, EPS8L1, BARX2, CAMKV, CIAO3, CPA4, ZDHHC5, CFAP251, USP19, STPG1, SRCIN1, IST1, ST7L, RPRML, SYNJ2BP, SEM1, PLA2G4F, CELF1, DSG3, MED28, RPS6KA2, ZNF614,
TRAK1, ATG4B, ATG16L1, TSEN15, PIGZ, P2RX6, VSTM2L, EIF2B2, KLF15, HRH4, GPLD1, RBM20, ALKBH4, CYTH1, TBCD, ZIC5, VOPP1, FRAT2, MET, SEL1L, VASP, OR9Q1, APOBEC3D, RASA4, CACNA2D4,
LGALS9C, ACACB, PEX11A, STARD9, ACSM6, BCL9, ZNF737, DNAL4, GSTCD, KRI1, KRT80, UBE2L6, CACUL1, IGFBP4, C6orf141, DDHD2, TLDC2, FOSL2, DUSP7, INSC, QTRT2, KATNIP, FHIP2B, CFAP126, HTRA4,
GART, YIPF6, DNAJC27, DCAF4L2, CT62, HADH, DEGS1, LSAMP, GSG1L, NGB, RMP64, HS1BP3, TSPAN31, RAP1GAP, ATP1B4, ZNF441, TERT, ODF2L, CHCHD7, SYT16, TENT5A, CIRBP, ZNF569, CCDC117, RNF121,
IRAG1, NHSL3, LDLRAD2, SIAH2, CCDC91, SNX24, TVP23A, NOXRED1, PSAPL1, PNPLA4, PSKH1, MGAT3, USP32, STARD7, FGF14, VPS39, MXD4, SEPTIN8, TLE3, MEOX1, BLCAP, C3orf80, ITGB3, GCNT1, IL17RD,
AZGP1, DCTN4, PDIK1L, ATP11B, SYNPO2L, MPPED2, LHX5, SELENON, TSPAN14, NGRN, PIGR, TFF3, PCNX1, RNF8, ACBD7, NPR3, ARGFX, HSPB7, C5AR1, ZKSCAN8, KCNH8, CD300LD-AS1, PPP1R12A, MAPK14, ETF1,
KIAA0319, SP100, FZD6, DHDDS, IRX1, KLHL5, NELFA, ZNF714, SMAD9, TMEM127, NEK9, SLC7A2, NUP54, ASCC3, RAB37, LYRM4, TRIM13, PBX1, ZNF440, PURG, ZNF697, ENGASE, MLC1, SLC37A2, ATP6V1H,
SREBF1, USH1G, DAB2, SH3RF2, FBXL7, NEURL1B, USP4, NAA40, MAPT, TNFRSF14, TM2D3, COG6, RAB11FIP4, GK, PEA15, ADH1C, CRCP, TBX2, PROS1, ASB4, ZNF304, ZNF829, THOC2, COL19A1, PIGY,
LYSMD1, PIGM, GORASP1, RNASE9, LINC03040, NSFL1C, DNAJC15, KMT5B, NCAM1, MBD1, MRPL22, AMER1, TACR2, CNTN2, DENND1A, SPRING1, TNFRSF1B, MAP1LC3C, ZPLD1, LYPD8, MAPK4, ZNF407, CYB561, OLIG2, ARPIN,
C6orf132, H2AX, FMN2, SMARCD2, KLF13, RAI1, LMAN2L, PTGER2, COA4, LRRC42, USP8, AADACL3, ZSCAN2, JADE3, UBE4B, PGAP3, GIMAP6, NF1, PLSCR2, ERMN, LINC02898, RPN1, EXOSC2, CPA6, TNN,
ZNF841, LY86, TMEM119, THSD7A, ATP8B2, MTHFSD, ZNF333, SLC26A9, G2E3, ZNF648, CNTLN, MRPL42, GYG2, THAP12, KIF1A, COXFA4L3, DDX17, H6PD, WDR70, GOLGA8A, GOLGA8B, MRTO4, VHL, C7, RPL36A-HNRNPH2,
SPAG16, BEST1, GOLGA6L10, CNIH3, GDF6, FAM171A1, MEDAG, MN1, CFAP161, DLX3, PLEKHJ1, SESTD1, MPP7, PVR, SLC6A2, FAM131B, ZNF202, DIRAS3, MAMSTR, SYNPO2, OSCAR, SPRR2G, GOLGA6L9, ZNF587B, DRAM1,
AGPS, APOA5, ZNF526, CHRNG, PRSS36, UMODL1, HMGN3, CLDN10, ACVRL1, ADCYAP1R1, ANKS1A, CDH2, CNGB1, PERP, ATP4B, PDYN, YOD1, ZNF462, UNC13B, ARHGEF12, ARSA, C2orf80, CTAGE1, DDB1, FSHB,
STRIP2, HAPLN4, AHI1, GCKR, CD36, PRKAR1B, CCDC174, PCDH10, RECQL5, GPNMB, HMGB1, GNPDA1, DYDC2, BCKDK, MEX3D, RSRP1, H1-7, PHF2, WDR20, MYO1A, ERICH4, ADORA1, S100PBP, IPO11, DNPEP,
ARMC10, SIX2, SMARCC1, ARFIP1, GPX5, DNAJC5, HNF4A, DYNC1LI2, MAOA, HOXA11, UBE2N, SOWAHC, CTNNB1, IRAK2, PLRG1, APOA4, TMEM174, FKTN, SAMTOR, SLC23A3, ACTR5, VEZF1, DCANP1, SLITRK2, DOT1L,
BRF1, SZT2, GTF3C3, ETV1, ABLIM3, VTI1B, RAPGEF6, IL18R1, TP53INP2, TTPAL, MAGOH, ZNF25, IL7, EDA, DDOST, ZNF552, CMTM6, IGSF23, CD207, WFDC1, LRATD1, TMEM44, THBS2, PIP4K2B, TADA1,
SAXO2, ZFP90, KIRREL2, CCDC88C, CPN2, MOBP
